Organism: Saccharomyces cerevisiae S288C
Source: Saccharomyces Genome Database phenotype annotations

Genes whose perturbation gives this phenotype (4):
- ZNF1 (DNA-binding domain containing protein): overexpression, classical genetics, glucose (2%) | ethanol (10%), decreased intracellular accumulation of glycerol relative to wt in response to treatment with ethano PMID:34105981
- OCA5 (Oca5p): null, classical genetics, glycerol production decreased by 58% relative to the wt control PMID:36758548
- ADR1 (DNA-binding transcription factor ADR1): unspecified, classical genetics, lag | furfural (4mg/ml), 87.7% reduction in the intracellular glycerol concentration relative to wt during lag phase in cells PMID:38239732
- GPD1 (glycerol-3-phosphate dehydrogenase (NAD(+)) GPD1): null, classical genetics PMID:9234667; null, classical genetics, hyperosmotic stress (0.7 M NaCl), observed under aerobic and anaerobic conditions PMID:9171333

Phenotype: chemical compound accumulation: decreased (glycerol)
Parent terms: is a chemical compound accumulation: decreased
